CD14+ Endothelial Progenitor cell:Blood
Homo sapiens, Enrichr library CellMarker Augmented 2021

Set type: marker genes of a cell type
Resource: http://biocc.hrbmu.edu.cn/CellMarker/

Genes (100):
TDRD10, IL33, TMEM176B, PDK4, CCL14, VWF, MS4A6A, SLC40A1, FABP4, THBD, CD34, SELP, GPX3, ECSCR, TYROBP, STAB1, A2M, MRC1, CSF1R, TIE1, SPARCL1, GPR34, TMIGD3, HNMT, RNASE1,
ADGRL4, DYSF, C1QTNF5, ADORA3, LYVE1, C1QB, MAFB, NOTCH4, C1QA, CDH5, SERPING1, RAMP3, SLAMF8, CLEC10A, GIMAP4, SIGLEC1, MPEG1, CD93, CLEC14A, GJA4, MYCT1, TEK, CD14, AQP1, IGFBP7,
CD163, EDNRB, PTGDS, PID1, TLR4, FPR3, VSIG4, C3, SELE, CLEC3B, TCN2, PLXDC2, CMKLR1, ACKR1, ITGA9, MARCO, CXCL9, KCTD12, ALDH1A1, ADGRF5, CYYR1, CLDN5, MS4A4A, LDB2, C1QC,
MAF, LRRC32, APLNR, FMO2, F13A1, FCGRT, TNS1, PLVAP, FGD5, PECAM1, ACVRL1, SLCO2B1, TMEM176A, KDR, GSN, FLT1, GIMAP8, ROBO4, ALDH2, CYP27A1, CCL21, FCGR3A, RASSF4, ARHGEF15, FOLR2
